normal glutathione gamma-glutamylcysteinyltransferase activity
Schizosaccharomyces pombe, PomBase single-locus phenotype annotations

A molecular function phenotype in which the observed rate of glutathione gamma-glutamylcysteinyltransferase activity is normal (i.e. indistinguishable from wild type).

Identifier: FYPO:0000753
Parent terms: is a normal catalytic activity

Genes whose perturbation gives this phenotype (1):
- pcs2 (phytochelatin synthetase): pcs2-C398A,C399A (amino_acid_mutation, Not assayed or wild type, Enzyme assay data) PMID:12905027; pcs2-C173A (amino_acid_mutation, Not assayed or wild type, Enzyme assay data) PMID:12905027; pcs2-C186A (amino_acid_mutation, Not assayed or wild type, Enzyme assay data) PMID:12905027; 2 more
